Organism: Homo sapiens
Source: miEAA, NPInter mature

microRNAs (7):
- hsa-miR-15b-5p
- hsa-miR-16-1-3p
- hsa-miR-195-3p
- hsa-miR-338-3p
- hsa-miR-424-5p
- hsa-miR-497-3p
- hsa-miR-503-3p

microRNA set: ANKMY1
